Organism: Homo sapiens
Source: Enrichr library ENCODE TF ChIP-seq 2015
Set type: target genes near binding peaks of a transcription factor in ChIP experiments
Resource: http://genome.ucsc.edu/ENCODE/downloads.html

Genes (1654):
GRIN2C ZNF555 GRIK4 MFGE8 LOC100652846 ACOT13 DYNLL1 ZNF785 METTL2B GALT UBR3 PIGC RPL10A GUSBP1 ERLIN2 MIR636 HEXIM2 ANXA2R LCN10 RP9P TUFM CFAP69 SLC35F3 ZNF280C ALDH7A1
SNAR-F RUSC2 LOC728723 FOXA3 MREG PCDHB2 PRELID1 NIPSNAP2 ZFC3H1 PIPOX ALG5 CGRRF1 IRAK2 SARAF ERMARD WSCD2 PRTFDC1 ADGRG3 BNIP1 ZNF385A CRYZ TBX21 ABHD8 MOB3A SNAPC5
CDC42SE1 ARL2 UBFD1 FLOT2 CNNM3 DEF8 LOC100128164 EEF1AKMT2 SLC25A38 RFC2 C15orf40 TMEM215 DAZAP2 SRSF9 NBN FRMD4B IRF9 TFIP11 ZCCHC4 TBC1D25 MELTF-AS1 FUZ LAMC1 WIF1 CPNE4
TMEM132E ATP5ME XPO5 DCTN1 NHLRC1 FAM171A2 ATMIN CLDN6 PPIH KAT5 ECE2 RCAN2 SRRT GRAMD1C ZNF746 ARSA RNF146 SNORA17A LOC100130987 YLPM1 KIF5A POLH FAM3C LINC01465 ACTA2
DCC INTS14 DOC2GP SCN3A UNC5C CCDC6 RAB6A STK4 RUBCN BBS10 NDUFB7 GTF2F1 TDRD12 SELENOV RHOT2 FAM133B P2RX4 SNRPD1 SERGEF SMIM29 HDDC3 PARP3 SAAL1 SPECC1 TMEM116
EI24 LIMK2 TLE3 FAM229B TLR10 TSLIG3C MARCHF7 MIR155HG SLC48A1 TM2D3 KCNJ6 HAUS6 RAPGEF6 MORF4L2 TTC13 AP4B1 LOC100289561 ZNF525 PARL ZNF593 GPR156 NSG2 DMAC2 TRAPPC5 FAM162A
NID1 LOC645431 GDF15 DLGAP1-AS1 ERBB3 GTF2I GPCPD1 CSDE1 PCDHGA12 GJC3 MORN4 SYT6 NEDD4 DFFB RAB11A FXR2 MIPEP IFT46 ASF1A SCAF8 PMPCB MRM1 LOC100268168 LRP2 TMEM44
CES3 SLC66A1LP PKN3 HEBP2 PXYLP1 SLC25A22 C1QL4 CEP135 GPRIN1 BAK1 DYNLT2 MYO18A BOLL EYA4 RPS20 EID2 SLC30A5 PBLD ALAS1 SLC25A48 MTMR6 LOC648691 UBE2Q2P1 COL21A1 TMEM255B
BATF2 RHOC IQGAP2 CNIH1 MAP3K5 MYO3A SMCP SORL1 NOXA1 BACE1 GHITM MRPL38 RBM19 MACROH2A2 ADPRS C6orf147 PGAP4 FAM221A FUCA1 MYH10 LIN7B LMBRD1 VIRMA ZNF674 ZNF266
PCCB WRNIP1 CCN1 LOC100131067 THOC2 QRFP MFSD11 NDUFAB1 DNMT3A LOC440900 MUCL1 KATNBL1 RARS1 SPOPL PAK6 NEK5 PRRC2C ULK3 NABP2 PAK1 LOC100128191 FBXO46 FITM2 LOC728084 AKAP1
ADD2 RNF123 NEURL3 STX17 SLC37A2 CIAO3 C1R MAP2K7 ARPC3 ALKBH5 EID2B ANKRD63 ZNF398 ZBBX CT45A6 GEMIN4 LOC389634 LOC100130950 VGLL2 IL1RAP CAB39L LPIN3 LOC644838 BOLA3 DNASE1L2
ABR RAD51D SRF TMT1B ABHD3 MRPS2 SIRT4 HMGCLL1 CCDC175 LOC338739 TP53I11 BBS5 RBM48 SNAR-H ATN1 UQCRC1 HSD17B6 TOMM20L FBXO42 PARP1 EIF4E2 DET1 SNX17 DPY19L1 KRT17
HDAC11 EXOG WRAP73 GPR37 ADCYAP1R1 P4HA1 REPS1 PRPF6 DENND4B RPL39L KDM1A LOC100505826 PTGER1 ZC3H7B DCAF17 ZNF341 NSMCE4A FAM241B TOMM22 CCDC83 ARK2N DIP2B NKX2-1 CNPY3 IPO7
LOC100506385 B3GALT4 AFF1 LOC441461 EOGT SGCE SLC35B4 CASK SPRYD7 ZNF607 ATG16L2 SOAT1 RGS6 TMEM184A UBL7 ABLIM3 GSTA4 RUFY4 TTYH1 VPS8 SLC27A2 CUX1 AANAT CSTF2 SCRN2
CRLF3 CHAC2 FLJ33065 LOC440117 ADCK5 HDAC2 ANKRD46 ADORA2B CISD3 PRKCQ LAMB2 TRPC4AP TIAM1 LOC286190 TEDC1 YME1L1 PRAF2 ANKH C1QBP SLC25A37 NFE2L3 KCTD18 FBXO4 PCNX1 MDM2
C1orf52 TSFM MYSM1 PPP2CB GTPBP4 PDE4A MRPL58 PKN1 PRMT7 AHCYL1 TDRD7 POPDC1 CPSF1 GJB4 RAB2B NFU1 METTL24 TAB1 NPY2R FYN YDJC ARL4A NXF1 NR4A3 DPP8
MED17 TMEM208 RELT MT1DP GLTP BPGM N4BP2 REX1BD HECW2 MIR197 CUL5 BIRC5 PRICKLE3 HTR3A BAZ1B MB CREG2 RBM34 CFAP68 MKNK2 PANK2 HYOU1 ESM1 JADE1 ZNF354A
AXIN1 CHEK2 WNT9B CDC42BPG GRK2 ANKRD52 ROR2 CFAP58 ENOSF1 SLC25A51 PPP6C MINDY2 ANKRD6 DAB2 PYGO2 DCLRE1B NAT10 EHD3 TMEM134 INTS3 AADAT MED4 COQ10B IER2 PTGS2
MRPL12 LOC100132273 CADM1 ANKRD20A5P HROB SCAMP1 RBM17 SPRYD4 TPTE2P1 DHX34 USB1 CATSPER4 CSTF3 SMCO4 SNAR-G2 SNORD115-47 ASB13 MDP1 LOC100630918 USP2 ROMO1 TK1 CDKN2D SRSF4 SRP9
CLTB SRSF3 EIF2B4 PCDH15 LOC100506930 TMCO6 MIR330 NRTN RNF39 HNRNPUL1 CALB2 TMC4 GATA6 PIGO TSSK6 UQCC2 CYREN RPS15 SNORD1C EFHD1 SULF2 MYRF ZNF282 LIX1 LOC100505549
COPS4 CATIP ASB8 ZNF767P NMT2 ZRANB2 SNAR-G1 TEN1-CDK3 SLC5A10 TRIB3 ADAMTS1 GPRC5A ZC3H7A DHFR PDGFD SMIM8 SERPINE1 RPL38 KRI1 CSK ABCA15P SMIM13 TLR6 ZC3H13 ECHDC2
TMED1 OSGEPL1 LOC286002 GUK1 HACE1 POLR2C SLC6A17 TAFA2 MMAA ACTL8 VPS13D PCDHB8 STX11 AURKAIP1 POLR3A LOC643650 LAPTM4A CCDC59 BCRP2 AP4E1 HBQ1 HLCS ZFAND4 KAT6B PXDC1
MAPK1IP1L KCTD12 KREMEN2 PRAME NDUFAF4 ZNF701 SH3PXD2A SGPL1 TMC5 APBA3 TTLL4 RGS9 ATP6V1G1 COQ10A NTS C1QL2 RIMS1 LOC283104 SH3GLB1 PDS5B GP1BB CLU RPP14 DAPK3 GYS1
CILK1 SYN3 LOC100507373 THAP3 RAB12 CTPS1 SNAPIN OTUD3 PSD3 CDK17 TMOD4 LOC644246 UTP23 IRAK4 R3HCC1 UBA6-DT LRRTM3 CBLL1 ZNF114 TUBGCP6 POU2F1 MAPK14 LENG1 PCP4 UTP6
SNX19 HAUS7 MIR100HG POLR1F AGFG1 CCZ1 H4C4 CBLN2 SPEF2 INSYN2B XTBD1 PDGFRL HOOK2 SLC61A1 METTL5 TMEM145 BNC2 RBM45 UNC13B ATAD2B ATP12A RAPGEF3 BCL2L1 KRTCAP2 ECI1
CREB3L4 SLC16A12 C1QTNF1 ANKRD2 EHD1 STEAP1 PIN1 PUS7L FRA10AC1 ANKRD18DP CEBPA CGB1 SLC19A1 UBA6 SLC29A3 PRKAG1 SF3A3 KCNJ5-AS1 CD274 MCIDAS ZNF786 SELL MAP3K15 HINT3 ZNF205-AS1
MIR3189 ZNF783 MYO5B MOB3B RPLP0 FIBP MTDH MRPS33 CAMK2D NTHL1 MAST1 AGO1 WIPF2 KCNT1 HECTD2 EXD3 TPD52L1 EP400 P4HTM CYB561D1 NDUFB10 BCAS4 CCDC149 ZNF765 GOSR1
ROR1 PPP1R3A SLC25A5-AS1 DEFB123 ARV1 PTP4A2 SLC36A1 C1orf220 NR2E1 ITGA1 STYK1 PALM3 ARHGEF39 ABCC5 CYP51A1 FLNB MIR1281 NPY1R NCOR1 DDX20 CLUL1 GEMIN7 PF4V1 FOXB1 UBAC1
CACNG7 ZFP64 NTRK2 SMPDL3B EDN1 EXD1 MAT1A BMP6 MIR4643 ANO3 FAM201A LRIF1 NPPC ATG16L1 CHCHD5 EPCIP-AS1 SNX2 ABCA2 NUCB1 ITGA10 PRPF40B KIZ MLNR ZEB2 DPH7
FAM131C CBS KAT2B MEGF10 TNS3 LOC100505676 EOMES GTPBP10 ACBD7 CDKN2B-AS1 PRSS50 MIR449C LOC100616668 EPB41L2 MZT2B CAD DOP1A WDR70 RGMB ELMOD1 PSMB4 FAM225B LMTK2 SPATA6L CTNNA2
ROBO3 ZC3H10 NOC3L CDC37L1 POLM SMARCD1 IGBP1 POLR2H OXTR SGCZ SLC9A5 C2CD3 HMSD MELTF P4HA3 CFAP206 LOC100506686 DGAT2 DENR MARCHF3 BARX2 KCNF1 FNDC1 ZBTB33 LOC100288069
MIS18BP1 RPRM PKIG ZNF554 CDCA8 EPHX1 THAP2 MRGPRF PFDN4 LSM11 TMEM150C ADGRG6 PIERCE2 PLEKHJ1 ADCYAP1 RNF7 SNHG7 YKT6 LRRC36 RNF224 PLPP6 TMED3 SEC62 RNF144A PIK3IP1
LOC100129662 PDCL3 STEAP2 MTHFD1L VSTM2B U2AF1 SELENOT LOC728066 PRDX5 HPD TSPAN6 EEA1 HOXC10 COA6 MIR23A THAP8 ZNF648 SH3BGRL3 EMILIN2 SLC44A3 ANK3 PDS5A SNHG11 CARM1 FBXL9P
SGSM3 PTPN9 CIB2 TIMCC GALNT16 REEP5 IPO9 CCDC163 GALNT14 HSD3B7 ATP5MJ RNLS CD8A CCNYL1 CDKN2A SMPD2 FAM161B CASP2 TMC7 CERS5 HCG11 PSMB7 PDE3B MYO1B CEP120
COMTD1 HNRNPU ADPGK NRG2 TPST1 LOC729966 EP300 PRPF18 GREB1L DNAJC11 CASP10 RSBN1 LOC285375 CERCAM VPS37D LOC100272228 FAM50B CATSPERG DENND6B GLIPR1L2 XYLB ZNF814 GFM1 PHLDA1 PAIP2
H3C2 DGCR6 BEND3 STX16-NPEPL1 ATXN7L1 RPL5 DPEP3 ODAD1 FBXO6 MIR614 FTSJ3 OCRL SLC35B2 TNFRSF11A GSTP1 NAPB CT62 LOC100506649 LOC730668 ALOXE3 LOC100287042 BICRA AQP3 METTL2A MTCH2
ZNF691 RRP1 KCTD19 SLAIN2 LOC100131060 TNFRSF21 LINC00240 ALKBH2 FRMD6-AS1 CCBE1 ABCD4 NECAP2 CSPP1 SUGCT MIR2277 RAB14 COCH FBXW5 PCDHAC1 CPEB3 CLOCK NLRX1 FXR1 ACKR3 LOC100130581
NAE1 HINT1 MRPL39 ACAT1 HS3ST3B1 ZNF260 TMBIM1 PCDHGB7 DOCK6 SEMA3G MAPT GPATCH2 BACC1 NR2C1 SYS1 SLC9A8 RNF217-AS1 WDR41 NELFA ZDHHC1 CALHM5 ZSCAN12 KATNA1 ZNF221 BOD1L1
ERP29 CARNMT1 EXOSC6 CCPG1 ANKFY1 LMO1 TIMM8B FRG1 REXO2 PAX2 EDAR HIF1AN SECISBP2L SLC25A18 HACL1 IFI35 PPA2 MTRES1 RNF150 ANTXR1 TCTN3 ZFP36L1 DPH2 HMGB3P1 KCNA4
SPINK2 BECN1 GDE1 MDC1 TOX4 APOBEC3F FNTB KIF27 FNDC5 TTC5 MIR3687 PNO1 ZNF425 PIK3R5 LRIG3 DRC1 CTR9 MIF4GD MND1 ARL8B RFT1 CELF5 KIF21A SPATA2L SWAP70
RHOT1 LOC100506474 ARL2-SNX15 NCKIPSD GLB1L3 COG2 PRSS38 MIR1322 CRIPT AQR DIRC3 CCDC144BP MIR188 SPOCD1 SNX10 SLC16A14 MYH7B ARHGDIA ZNF227 EIF2D PCDHB7 IRAG1-AS1 CAB39 MECR NDUFAF6
PRR16 PCGF5 MS4A15 EMID1 UGT3A2 RPL23AP82 TPGS2 NDC1 DUSP11 DTWD2 SUMF2 PSMD6 LOC100288181 VPS36 ZNF638 PDRG1 C2CD4A UBE3D MYO1D ODAD3 NDUFB3 BIRC3 NADK2 C1orf115 LPAR1
CLTA RWDD1 GRPR HCN3 TMEM106C COIL TEX261 COXFA4L3 NFKBIA SLC6A15 HM13 IFT38 PIGF KDM3B PCNA RNF216 CCDC63 F2R HYCC2 CGB2 EEF2K GAA EPDR1 USP42 LOC158572
SRSF10 LOC148189 TADA1 PCDHGA11 PCDHB5 EPRS1 UNC5B RERG POU2AF3 YTHDF2 BOLA3-DT LOC285954 IL6R ZNF181 RSPH3 DDX50 LOC100190940 HSPA4L SPAG6 LOC285626 CPE FAM66C PINK1 NUP43 KIAA1328
FRG1BP EXPH5 GUCY2EP TMEM51 EXT2 EOLA2 SLC22A17 SLC37A4 TSC2 ACCS ANKRD31 SCO2 ZDHHC6 AAAS CDIP1 TMEM51-AS1 ZNF841 KCNC1 NMUR1 ZNF346 RAB3A BTBD18 IFI27L2 PTPRK TRIM14
TIPARP-AS1 B4GALNT1 UBE2O SMIM12 PCDHGA2 VPS4A SFI1 HS3ST1 SGO2 MAP4K2 DNPH1 ZNF697 RPL36A-HNRNPH2 MPPED2 HS1BP3 TMEM230 FYTTD1 BLM DNAAF9 ZBTB45 MAP4K5 NAA20 PCDHA5 UBASH3B PTPRM
MALL TAMM41 MIR1247 CD24 YTHDC2 COXFA4L2 POLR3B RPL11 POFUT3 CFL1P1 CDS2 BRD7 ZNF575 MIR130A ADAM17 ZNF212 KDF1 LOC145783 GCHFR SRD5A3 MCM3AP-AS1 DDOST TMX4 BCAT2 TMBIM4
NIP7 CCDC144A DHRS7 RETREG2 DHRS13 LINC00466 UTP25 FLT3LG GAPVD1 RRS1 SLC14A2 FLRT3 MEST PIGH DGAT1 NEK4 TP53 P2RY2 ABCC10 TTC33 ENOX1 POLR3E CEP104 PPIF VPS13A
USP25 CT45A1 CHD9 TRAM1 NGFR ABCA17P HADHB C1orf54 ENDOG API5 SCN2A PIR SEMA3E UBE2L6 MRPL17 DDX47 FA2H TOM1L1 APOL4 RIGI VPS35L MEAF6 SPOCK1 MUS81 INKA2
ZNF219 SYN1 NBPF10 CYRIB NLE1 PHKG1 KDELR1 TNS1 FBXO34 STEAP1B MIEN1 ELOVL7 RGPD8 RBM10 STAG1 LOC401588 TUBBP5 CEP192 PCDHB18P STAG2 EMP2 MTERF1 GON7 LOC284801 OGFRL1
ALG10 ZNF180 TSPAN16 EARS2 UBR7 SNX13 TRIM37 GABPB2 SNORD139 INTS1 ACP2 C8orf34 STARD7 SPAST TPH2 ZCCHC9 COBLL1 RASA4CP LOC100293516 MAP3K20 FANCA C1orf210 CCDC142 POMK LXN
RPP40 TMEM120A PRSS30P PSMD8 JAK2 MED23 BAHD1 LOC100499227 RPL26L1 SCAP RPL26 TEN1 PGAM1 SLC19A2 LPGAT1 CEP20 MGC72080 PLCB3 DDX46 SETD1A DEF6 MBTPS2 ASNSD1 OCIAD2 TAF1C
MISO1 TBCA TRAF6 KCNJ11 TLL2 ADPRM AFDN-DT MATK SCO1 SH3GL1 RAB21 CMTM4 LOC283050 PRPSAP1 ANP32B SDC1 NDUFB11 SCG2 ZC3HAV1 FAM225A TMEM219 AMFR GPR160 MMP10 SAE1
DTD1 PTPRU FAF2 DAPK1 SEC14L1 TMEM242 MICAL3 LOC439949 CAPN1 RPIA TMEM243 RALGAPA1 GATAD1 PELI1 LAMA2 LOC440356 PSMC3IP FLJ40852 GYG1 FDX1 FADS1 CRYBB2P1 NCKAP1 TYSND1 SAMD10
FLJ45983 HSPA2 ZNF268 LOC100506746 TUBB2A PHAX CELF1 NOP10 SLC13A5 LIN9 PTPRE NCOA4 COX15 SCAF11 RASGRP1 HSBP1L1 POLR2D ZNF611 NOL11 AARS2 SRGAP3 C20orf96 TOR2A ANXA2P2 SNHG20
CAMK4 ARMC5 CCR1 FGFBP2 CDK3 HTR7 TNR SLC26A6 POLR2J3 GRIA4 STMP1 CLGN SAXO5 LOC150776 PCSK5 COL6A4P1 MARCHF8 ZNF25 MIR3939 LOC100506776 NGDN HIBCH FBXO15 CD80 CPD
SYCE3 COG8 SLC60A2 DNM1 ALG13 SLC25A45 CLUHP3 CDK11A TLCD1 NCBP2 TWSG1 STK39 UBXN4 STOML1 TUBG1 SMARCC2 NFKBIL1 LYRM9 RABGGTA RSF1 STAM2 FANCI OVCA2 AKR1B1 PLXNB3
LRRC59 VTI1A GDPD1 SRRM3 RPL36A RPL36 LRRC71 LMBR1L SV2B ELAVL4 HADHA MIR663A LOC100507495 RUFY2 GMPS EHD2 SOCS2 PPM1F F5 CAMLG LOC100288198 SLC31A2 FASN NEFL NUDT17
RWDD3 DBNDD1 MTMR9 LINC02716 DDAH2 TRIM3 NOL9 LOC100630923 SCARA5 ITPKC BDH2 NUDCD2 PLPP3 TIMP2 WIPF3 FCHO2 CENPF ZC4H2 DNLZ OR2L13 CREM IBA57 WFDC10A RADIL NCOA3
NUS1 GNAS MZT2A FGD6 CXCL3 ASB6 NOL7 SDHAP3 MRPL34 LOC727710 LOC388906 MYBL1 RPS3A MAPK8IP3 SLC25A44 GGACT CXorf58 MIR31HG STX16 CLDN1 GGT7 NDST3 GPR161 ZSCAN25 RASGEF1C
ATP6V1G2 RTN3 ITGB3 KIF9-AS1 NDUFA6 HTR1E TIPRL LOC388796 RAB24 ZNF589 LOC100506866 EMC9 GLUD2 ERMN BTC AGAP2-AS1 NFS1 PDSS2 PPOX TFAP4 NCBP3 FAM199X RINT1 PRKCG ALDH5A1
RPS4X ARSK RNF216P1 TBC1D9B SPATS2 MYO9A GOT2 CDK11B LOC340544 ZNF436-AS1 MLLT11 SGTA IWS1 NOM1 KIFBP LAMC3 B4GALT3 AP2A2 FOXN2 FAM66B RNF135 TAF12 ERMP1 CX3CL1 USP15
MICAL1 BIRC2 KIAA0040 B3GLCT VSIR ULBP1 EIF1B TSC22D3 CASP7 ATP6V1D SLC2A11 CDC73 RSAD1 C1RL TRA2B MOXD1 LIPA CRACR2A CHST7 CFAP251 NKIRAS1 TBPL1 TPPP3 NCEH1 TBC1D22A
CYP4V2 EPHA1 DRC2 TM7SF3 LOC100130890 CDK20 DPYSL3 TMEM221 PPP1R9A GALNT4 PDZD9 EIF3G TMEM18 PRCP SNORD111B CDC123 TUBE1 RPGR CRBN PPP1R14A LOC100132352 NDUFV1 PCDHB13 GUSBP4 SLC16A9
ADSS2 OMA1 PCDHB10 IZUMO4 SLC7A6OS MTNR1B RNF141 TBX1 SLC25A4 LUC7L2 CCDC32 EZR FBXO7 AFMID CENPV ZNF548 DPP9 DAGLA CATSPERD HIC1 SEPHS2 LOC339803 FAM171B IFFO1 SUGT1P3
NOB1 ZNF30 STPG2 STIP1 DEPP1 PPP1R37 PREP CFAP90 C6orf89 KMT5A ZDHHC5 PKNOX2 PRDM1 CHD1L FHIP2A CLCF1 NKTR GUCY1B1 INO80D FAM8A1 MIR22 RSL24D1 LOC148413 POLR2J4 SMTNL2
USP4 NIPAL3 GGNBP1 KHK

Gene list: CTCF HEK293 hg19
